spleen (part 2 of 2)
Danio rerio, Alliance of Genome Resources curated wild-type expression

Organ that filters the blood removing defective blood cells.  The spleen is a dark red organ, located in the peritoneal cavity, adjacent to one of the liver lobes. The spleen consists of red pulp composed of erythrocytes and thrombocytes and white pulp, composed of macrophages, reticular cells and reticulin fibers.

Identifier: ZFA:0000436
Parent terms: is a compound organ; part of immune system; part of hematopoietic system; part of pleuroperitoneal region
Aspect: zebrafish anatomy

Genes expressed here, continued:
- il17d: (Adult, RNA in situ) PMID:16677828
- il1b: (Adult, RT-PCR) PMID:36334699; (Adult, RT-PCR) PMID:41439955; 3 more
- il21: (Adult, RT-PCR) PMID:27856326
- il22: (Larval:Day 5, RT-PCR) PMID:23999050; (Pharyngula:Prim-15, RT-PCR) PMID:23999050; 11 more
- il23a: (Adult, RT-PCR) PMID:21324528
- il2rga: (Adult, RT-PCR) PMID:26590317
- il2rgb: (Adult, RT-PCR) PMID:26590317
- il4: (Adult, RT-PCR) PMID:22521284
- il4r.1: (Adult, RT-PCR) PMID:22547699
- il4r.2: (Adult, RT-PCR) PMID:22547699
- il6 (interleukin 6 (interferon, beta 2)): (Adult, RT-PCR) PMID:36334699; (Adult, RT-PCR) PMID:41439955; 1 more
- il6r: (Adult, RT-PCR) PMID:22107841
- il6st: (Adult, RT-PCR) PMID:22107841
- illr1: (Adult, RT-PCR) PMID:16467987
- illr3: (Adult, RT-PCR) PMID:16467987
- illr4: (Adult, RT-PCR) PMID:16467987
- insra: (Adult, RT-PCR) PMID:36659257; (Adult, RT-PCR) PMID:20138234
- insrb: (Adult, RT-PCR) PMID:20138234; (Adult, RT-PCR) PMID:36659257
- irak4: (Adult, RT-PCR) PMID:15829296
- irf1a (interferon regulatory factor 1a): (Adult, RT-PCR) PMID:27418527; (Adult, RT-PCR) PMID:28373105
- irf1b: (Adult, RT-PCR) PMID:28373105
- irf4a: (Adult, RT-PCR) PMID:27856326; (Adult, RT-PCR) PMID:25735871
- irf4b: (Adult, RT-PCR) PMID:25735871; (Adult, RT-PCR) PMID:27856326
- irf5: (Adult, RT-PCR) PMID:27856326; (Adult, RT-PCR) PMID:20637800
- irf7: (Adult, RT-PCR) PMID:20637800
- irx3a: (Adult, western) PMID:39414090; (Adult, RT-PCR) PMID:39414090
- ism1: (Adult, RT-PCR) PMID:34302859
- itln1: (Adult, RT-PCR) PMID:19100836; (Adult, RT-PCR) PMID:30195915
- itln3: (Adult, RT-PCR) PMID:19100836
- itln5: (Adult, RT-PCR) PMID:19100836
- itln6: (Adult, RT-PCR) PMID:19100836
- jak3: (Adult, RT-PCR) PMID:36291730
- kcnh2a: (Adult, RT-PCR) PMID:20438705
- kcnh2b: (Adult, RT-PCR) PMID:20438705
- kcnh6a: (Adult, RT-PCR) PMID:20438705
- kcnj10a: (Adult, RT-PCR) PMID:23636770
- kcnk5a (potassium two pore domain channel subfamily K member 5a): (Adult, RT-PCR) PMID:24453984
- kcnk5b: (Adult, RT-PCR) PMID:24453984
- keap1a: (Adult, RT-PCR) PMID:18057000
- keap1b: (Adult, RT-PCR) PMID:18057000
- khdrbs1a: (Adult, RT-PCR) PMID:29354154
- khdrbs1b (KH RNA binding domain containing, signal transduction associated 1b): (Adult, RT-PCR) PMID:29354154
- kif5ba: (Adult, RT-PCR) PMID:23684767
- kif5bb: (Adult, RT-PCR) PMID:23684767
- kiss1: (Adult, RT-PCR) PMID:18509165; (Adult, RT-PCR) PMID:19084576
- kiss1ra: (Adult, RT-PCR) PMID:18509165
- kiss1rb (KISS1 receptor b): (Adult, RT-PCR) PMID:18509165
- lats1: (Adult, RT-PCR) PMID:19842174
- lats2: (Adult, RT-PCR) PMID:19842174
- lbh: (Adult, western) PMID:25999792
- lepa: (Adult, RT-PCR) PMID:19293295
- lepb: (Adult, RT-PCR) PMID:19293295
- lgals2a: (Adult, RT-PCR) PMID:14693912
- lgals2b: (Adult, RT-PCR) PMID:14693912
- lgals3b: (Adult, RT-PCR) PMID:14693912
- lgals9l1: (Adult, RT-PCR) PMID:14693912
- lifrb: (Adult, RT-PCR) PMID:18201692
- lta: (Adult, RT-PCR) PMID:24269726
- ly86: (Adult, RT-PCR) PMID:27402697; (Adult, RT-PCR) PMID:25681741
- lygl1: (Adult, RT-PCR) PMID:36551460
- lygl2: (Adult, RT-PCR) PMID:36551460
- lyz: (Adult, RT-PCR) PMID:36334699; (Adult, RT-PCR) PMID:22521284; 2 more
- lztfl1: (Juvenile:Days 45-89, RT-PCR) PMID:31293455
- mafb: (Adult, RT-PCR) PMID:27418527
- malat1: (Adult, RT-PCR) PMID:30248354; (Adult, RT-PCR) PMID:31043511
- map1lc3b: (Adult, RT-PCR) PMID:22580284
- mc2r: (Adult, RT-PCR) PMID:20138960
- melk: (Adult, RT-PCR) PMID:16024803
- mettl3 (methyltransferase like 3): (Adult, RT-PCR) PMID:29196300
- mhc1ufa: (Adult, RT-PCR) PMID:22521284; (Adult, RT-PCR) PMID:22507197
- mhc1zba: (Adult, RT-PCR) PMID:24287892
- mhc1zda: (Adult, RT-PCR) PMID:24287892
- mhc1zea: (Adult, RT-PCR) PMID:24287892
- mhc1zfa: (Adult, RT-PCR) PMID:24287892
- mhc1zja: (Adult, RT-PCR) PMID:24287892
- mhc1zka: (Adult, RT-PCR) PMID:24287892
- mhc2dcb: (Adult, RT-PCR) PMID:22521284; (Adult, RT-PCR) PMID:22507197
- mif: (Adult, RT-PCR) PMID:18068224
- mmp9: (Adult, RNA in situ) PMID:16815100
- mov10a (Mov10 RNA helicase a): (Adult, RT-PCR) PMID:35886872
- mov10b.1: (Adult, RT-PCR) PMID:35886872
- mov10b.2: (Adult, RT-PCR) PMID:35886872
- mpeg1.1 (macrophage expressed 1, tandem duplicate 1): (Adult, RT-PCR) PMID:41439955
- mpx: (Adult, RT-PCR) PMID:41439955; (Adult, RT-PCR) PMID:20732993
- mrap2a: (Adult, RT-PCR) PMID:20138960
- mrap2b: (Adult, RT-PCR) PMID:20138960
- mrc1b: (Adult, RT-PCR) PMID:25988382
- mstna: (Adult, RT-PCR) PMID:17289047
- mstnb: (Adult, RT-PCR) PMID:17289047
- mtch2: (Adult, RT-PCR) PMID:27468124
- mtf1: (Adult, RT-PCR) PMID:24751692
- mthfr: (Juvenile:Days 30-44, RT-PCR) PMID:38324257
- mxa (myxovirus (influenza) resistance A): (Adult, RT-PCR) PMID:27856326
- mxc: (Adult, RT-PCR) PMID:31293590
- myd88: (Adult, RT-PCR) PMID:27856326
- nfkb2 (nuclear factor of kappa light polypeptide gene enhancer in B-cells 2 (p49/p100)): (Adult, RT-PCR) PMID:36334699
- nitr12: (Adult, RT-PCR) PMID:20012603
- nitr13: (Adult, RT-PCR) PMID:20012603
- nitr4a (novel immune-type receptor 4a): (Adult, RT-PCR) PMID:20012603
- nitr5: (Adult, RT-PCR) PMID:20012603
- nitr8: (Adult, RT-PCR) PMID:20012603
- nitr9: (Adult, western) PMID:23049557; (Adult, RT-PCR) PMID:20012603; 1 more
- nkl.1: (Adult, RT-PCR) PMID:25813149
- nkl.2: (Adult, RT-PCR) PMID:36995466; (Adult, RT-PCR) PMID:25813149
- nkl.3: (Adult, RT-PCR) PMID:25813149
- nkl.4: (Adult, RT-PCR) PMID:25813149; (Adult, RT-PCR) PMID:36995466; 1 more
- nkx1-2a: (Adult, RT-PCR) PMID:38798028
- nlrb5: (Adult, RT-PCR) PMID:24858030
- nlrp1: (Adult, RT-PCR) PMID:30150286
- nms: (Adult, RT-PCR) PMID:26415865
- nod1: (Adult, RT-PCR) PMID:19699229
- nod2: (Adult, RT-PCR) PMID:27856326; (Adult, RT-PCR) PMID:19699229
- nomo: (Adult, RT-PCR) PMID:30539698
- nos2a: (Adult, RT-PCR) PMID:36334699; (Adult, RT-PCR) PMID:19501636
- nos2b: (Adult, RT-PCR) PMID:19501636
- npc1: (Adult, RT-PCR) PMID:29897878
- npc2.1: (Adult, RT-PCR) PMID:33986646
- npy: (Adult, RT-PCR) PMID:23508731
- npy2r: (Adult, RT-PCR) PMID:23508731
- npy4r: (Adult, RT-PCR) PMID:23508731
- npy7r (neuropeptide Y receptor Y7): (Adult, RT-PCR) PMID:23508731
- npy8ar: (Adult, RT-PCR) PMID:23508731
- npy8br: (Adult, RT-PCR) PMID:23508731
- nr3c1: (Adult, RT-PCR) PMID:18096659; (Adult, RT-PCR) PMID:21887296
- nr3c2: (Adult, RT-PCR) PMID:21887296
- nras: (Adult, RT-PCR) PMID:18682746
- numbl (NUMB like endocytic adaptor protein): (Adult, RT-PCR) PMID:16701985
- nup214: (Adult, RT-PCR) PMID:31186352
- otud6b: (Adult, RT-PCR) PMID:34183367
- oxr1a: (Adult, RT-PCR) PMID:32987694
- oxt (oxytocin): (Adult, RT-PCR) PMID:21104292
- oxtra: (Adult, RT-PCR) PMID:21104292
- oxtrb: (Adult, RT-PCR) PMID:21104292
- pafah1b1a: (Adult, RT-PCR) PMID:19657569
- pafah1b1b: (Adult, RT-PCR) PMID:19657569
- panx1a (pannexin 1a): (Adult, RT-PCR) PMID:22922822
- panx1b: (Adult, RT-PCR) PMID:22922822
- panx3: (Adult, RT-PCR) PMID:22922822
- paqr5b: (Adult, RT-PCR) PMID:26108469
- pbx1a: (Adult, RT-PCR) PMID:20108353
- pcmt1: (Adult, RT-PCR) PMID:33552132
- pcmtl: (Adult, RT-PCR) PMID:33552132
- pdcd2: (Adult, RT-PCR) PMID:22800338
- pglyrp5: (Adult, RT-PCR) PMID:17296228
- pias4a: (Adult, RT-PCR) PMID:22345667
- pias4b: (Adult, RT-PCR) PMID:22345667
- pink1: (Adult, RT-PCR) PMID:20600915
- pinx1: (Adult, RT-PCR) PMID:18583067
- pkd2 (polycystic kidney disease 2): (Adult, RNA in situ) PMID:16943304
- pkz: (Adult, RT-PCR) PMID:18312693; (Adult, RT-PCR) PMID:15659550; 1 more
- plekhf2: (Adult, RT-PCR) PMID:35863537
- plk3: (Adult, RNA in situ) PMID:27951453
- pnpo: (Adult, RT-PCR) PMID:31616300
- polm: (Adult, RT-PCR) PMID:17701034
- pomt1: (Adult, RT-PCR) PMID:20466645
- pomt2: (Adult, RT-PCR) PMID:20466645
- ppargc1a: (Adult, RT-PCR) PMID:27856326
- prf1.1: (Adult, RT-PCR) PMID:26087843
- prf1.2 (perforin 1.2): (Adult, RT-PCR) PMID:26087843
- prf1.5: (Adult, RT-PCR) PMID:26087843
- prf1.6: (Adult, RT-PCR) PMID:26087843
- prkdc: (Adult, western) PMID:27566103
- prmt1 (protein arginine methyltransferase 1): (Adult, RT-PCR) PMID:21214862
- prmt5: (Adult, western) PMID:31533925
- ptger1c: (Adult, RT-PCR) PMID:23892039
- ptger2a: (Adult, RT-PCR) PMID:23770421
- ptger2b (prostaglandin E receptor 2b (subtype EP2)): (Adult, RT-PCR) PMID:23770421
- ptger3: (Adult, RT-PCR) PMID:23892039
- ptger4b (prostaglandin E receptor 4 (subtype EP4) b): (Adult, RT-PCR) PMID:23770421
- ptgir: (Adult, RT-PCR) PMID:23770421
- ptgs2a: (Adult, RT-PCR) PMID:36334699
- pth1a: (Adult, RT-PCR) PMID:24169558
- pth1b: (Adult, RT-PCR) PMID:24169558
- ptpn11a: (Adult, RT-PCR) PMID:19013191
- ptpn6: (Adult, RT-PCR) PMID:19013191
- pycard: (Adult, RT-PCR) PMID:39916610; (Adult, RT-PCR) PMID:19699229; 2 more
- pygb: (Adult, RT-PCR) PMID:20138234
- pygmb: (Adult, RT-PCR) PMID:20138234
- pyya: (Adult, RT-PCR) PMID:23508731
- pyyb: (Adult, RT-PCR) PMID:23508731
- rag2: (Adult, RT-PCR) PMID:41439955
- rca2.1: (Adult, RT-PCR) PMID:25452563
- rigi (RNA sensor RIG-I): (Adult, RT-PCR) PMID:25265425; (Juvenile:Days 45-89, RT-PCR) PMID:35982787
- ripk1l: (Adult, RT-PCR) PMID:35981661
- ripk2: (Adult, RT-PCR) PMID:19699229
- robo2: (Adult, RT-PCR) PMID:16625395
- rsad2: (Adult, RT-PCR) PMID:36309322
- s100a1: (Adult, RT-PCR) PMID:31546038
- s100a10a: (Adult, RT-PCR) PMID:31546038
- s100a10b: (Adult, RT-PCR) PMID:31546038
- s100a11: (Adult, RT-PCR) PMID:31546038
- s100t: (Adult, RT-PCR) PMID:31546038
- s100v1: (Adult, RT-PCR) PMID:31546038
- s100v2: (Adult, RT-PCR) PMID:31546038
- sat1a.1: (Adult, RT-PCR) PMID:23326562
- sat1a.2: (Adult, RT-PCR) PMID:23326562
- sat1b: (Adult, RT-PCR) PMID:23326562
- scd (stearoyl-CoA desaturase (delta-9-desaturase)): (Adult, RT-PCR) PMID:35252813
- sel1l: (Adult, RT-PCR) PMID:29215726
- selenbp1: (Adult, RT-PCR) PMID:29738878
- shmt2: (Adult, RT-PCR) PMID:17664250
- si:ch211-127l15.7: (Adult, RNA in situ) PMID:27951453
- si:ch211-195h23.3: (Adult, RT-PCR) PMID:19699229
- sigirr: (Adult, RT-PCR) PMID:27206770; (Adult, western) PMID:27206770
- sinhcaf: (Adult, RT-PCR) PMID:35532311
- slbp: (Adult, RT-PCR) PMID:30185624
- slc12a10.1 (solute carrier family 12 member 10, tandem duplicate 1): (Adult, RT-PCR) PMID:19279294
- slc12a3: (Adult, RT-PCR) PMID:23636770; (Adult, RT-PCR) PMID:19279294
- slc15a1b: (Adult, RT-PCR) PMID:31890051
- slc19a1: (Juvenile:Days 30-44, RT-PCR) PMID:38324257
- slc25a14: (Adult, RT-PCR) PMID:21464954
- slc25a27: (Adult, RT-PCR) PMID:21464954
- slc2a10: (Adult, RT-PCR) PMID:21553381
- slc2a12: (Adult, RT-PCR) PMID:25326603
- slc41a1: (Adult, RT-PCR) PMID:30417250
- slc46a1: (Juvenile:Days 30-44, RT-PCR) PMID:38324257
- slc48a1a: (Adult, RT-PCR) PMID:30248094
- slc48a1b: (Adult, RT-PCR) PMID:30248094
- slc4a10a: (Adult, RT-PCR) PMID:21123736
- slc4a11: (Adult, RT-PCR) PMID:21123736
- slc4a1a: (Adult, RT-PCR) PMID:21123736
- slc4a2b: (Adult, RT-PCR) PMID:21123736
- slc4a4b (solute carrier family 4 member 4b): (Adult, RT-PCR) PMID:21123736
- slc8a1b: (Adult, RT-PCR) PMID:17915033
- slc8a4a: (Adult, RT-PCR) PMID:17915033
- smyd3: (Adult, RT-PCR) PMID:21887258
- smyd5: (Adult, RT-PCR) PMID:27377701
- socs1a: (Adult, RT-PCR) PMID:21421851; (Adult, RT-PCR) PMID:24183820
- socs4: (Adult, RT-PCR) PMID:35204004
- socs9: (Adult, RT-PCR) PMID:39334830
- sod2: (Adult, RT-PCR) PMID:25385799
- sod3a: (Adult, RT-PCR) PMID:33476796
- sox11a: (Adult, RT-PCR) PMID:33061816
- sox11b: (Adult, RT-PCR) PMID:33061816
- sox9a: (Adult, RT-PCR) PMID:18590525
- sox9b (SRY-box transcription factor 9b): (Adult, RT-PCR) PMID:15818483
- sp2: (Adult, RT-PCR) PMID:19959469
- spi1b: (Adult, RT-PCR) PMID:39939668
- sst1.1: (Adult, RT-PCR) PMID:20472043
- sst2: (Adult, RT-PCR) PMID:20472043
- sst6.2: (Adult, RT-PCR) PMID:20472043
- st3gal2: (Adult, RT-PCR) PMID:25534026
- st3gal3b: (Adult, RT-PCR) PMID:25534026
- st3gal4: (Adult, RT-PCR) PMID:25534026
- st3gal5: (Adult, RT-PCR) PMID:25534026
- st3gal8: (Adult, RT-PCR) PMID:25534026
- stat1a: (Adult, RT-PCR) PMID:27418527
- stat6: (Adult, RT-PCR) PMID:27418527; (Adult, RT-PCR) PMID:19961539
- stc1l: (Adult, RT-PCR) PMID:19073903
- sting1: (Adult, RT-PCR) PMID:32285982
- syt10 (synaptotagmin X): (Adult, RNA in situ) PMID:27951453
- tbx21: (Adult, RT-PCR) PMID:19961539; (Adult, RT-PCR) PMID:27418527
- tbxa2r: (Adult, RT-PCR) PMID:23892039
- tesmin: (Adult, RT-PCR) PMID:35293264
- tet1: (Adult, RT-PCR) PMID:24396069; (Adult, RT-PCR) PMID:27418527
- tet2: (Adult, RT-PCR) PMID:24396069; (Adult, RT-PCR) PMID:27418527
- tet3: (Adult, RT-PCR) PMID:24396069; (Adult, RT-PCR) PMID:27418527
- ticam1: (Adult, RT-PCR) PMID:18390719
- tlr2: (Adult, RT-PCR) PMID:14687933
- tlr21: (Adult, RT-PCR) PMID:24282308; (Adult, RT-PCR) PMID:22729906
- tlr22: (Adult, RT-PCR) PMID:22729906
- tlr3: (Adult, RT-PCR) PMID:14687933; (Adult, RT-PCR) PMID:15829296
- tlr7: (Adult, RT-PCR) PMID:14687933
- tlr9: (Adult, RT-PCR) PMID:24282308
- tlx1: (Larval:Day 5, RNA in situ) PMID:22982668
- tm9sf1 (transmembrane 9 superfamily member 1): (Adult, RT-PCR) PMID:20820770
- tm9sf2: (Adult, RT-PCR) PMID:20820770
- tm9sf3: (Adult, RT-PCR) PMID:20820770
- tm9sf4 (transmembrane 9 superfamily protein member 4): (Adult, RT-PCR) PMID:20820770
- tm9sf5: (Adult, RT-PCR) PMID:20820770
- tmem39b: (Adult, RT-PCR) PMID:36232766
- tmem47: (Adult, RT-PCR) PMID:23726886
- tmsb: (Adult, RT-PCR) PMID:30703548
- tnfa: (Adult, RT-PCR) PMID:36334699; (Adult, RT-PCR) PMID:41439955; 2 more
- tnfb: (Adult, RT-PCR) PMID:15759114; (Adult, RT-PCR) PMID:22521284; 1 more
- tnfrsf18: (Adult, RT-PCR) PMID:19598108
- tnfsf12 (TNF superfamily member 12): (Adult, RT-PCR) PMID:22161014
- tnfsf14a: (Adult, RT-PCR) PMID:23041296
- tnfsf18: (Adult, RT-PCR) PMID:19598108
- tp53bp2a: (Adult, RT-PCR) PMID:24362258
- tp53bp2b: (Adult, RT-PCR) PMID:24362258
- tpte: (Adult, RT-PCR) PMID:36088390
- trac: (Adult, RT-PCR) PMID:37664942; (Adult, RT-PCR) PMID:36995466; 2 more
- traf6: (Adult, RT-PCR) PMID:15829296
- trim25: (Adult, RT-PCR) PMID:42103230; (Adult, RT-PCR) PMID:21789205
- trim3a: (Adult, RT-PCR) PMID:22300786
- trim59: (Adult, RT-PCR) PMID:21789205
- trpm6: (Adult, RT-PCR) PMID:23636770
- txndc12: (Adult, RT-PCR) PMID:30359749
- tyrobp (transmembrane immune signaling adaptor TYROBP): (Adult, RT-PCR) PMID:17719728
- ucn3l: (Adult, RT-PCR) PMID:20533356
- ucp1: (Adult, RT-PCR) PMID:21464954
- ucp2: (Adult, RT-PCR) PMID:21464954
- ucp3: (Adult, RT-PCR) PMID:21464954
- ugt1a1: (Adult, RT-PCR) PMID:24728488
- ugt1a4: (Adult, RT-PCR) PMID:24728488
- ugt1b1: (Adult, RT-PCR) PMID:24728488
- ugt2a1: (Adult, RT-PCR) PMID:24728488
- ugt2a2: (Adult, RT-PCR) PMID:24728488
- ugt2a3: (Adult, RT-PCR) PMID:24728488
- ugt2a5: (Adult, RT-PCR) PMID:24728488
- ugt2b1: (Adult, RT-PCR) PMID:24728488
- ugt2b5: (Adult, RT-PCR) PMID:24728488
- ugt2b6: (Adult, RT-PCR) PMID:24728488
- ugt5a1: (Adult, RT-PCR) PMID:24728488
- ugt5a2 (UDP glucuronosyltransferase 5 family, polypeptide A2): (Adult, RT-PCR) PMID:24728488
- ugt5a5: (Adult, RT-PCR) PMID:24728488
- ugt5b2: (Adult, RT-PCR) PMID:24728488
- ugt5b4: (Adult, RT-PCR) PMID:24728488
- ugt5c2 (UDP glucuronosyltransferase 5 family, polypeptide C2): (Adult, RT-PCR) PMID:24728488
- ugt5c3 (UDP glucuronosyltransferase 5 family, polypeptide C3): (Adult, RT-PCR) PMID:24728488
- ugt5f1: (Adult, RT-PCR) PMID:24728488
- unc93b1: (Adult, RT-PCR) PMID:24282308
- vdra: (Adult, RT-PCR) PMID:28514663
- vdrb: (Adult, RT-PCR) PMID:28514663
- vhl: (Adult, RT-PCR) PMID:27777301
- vipr1b: (Adult, RT-PCR) PMID:18757498
- vipr2: (Adult, RT-PCR) PMID:18757498
- vkorc1: (Adult, RT-PCR) PMID:25792234
- wrap73: (Adult, RT-PCR) PMID:33693649
- wsb1: (Adult, RT-PCR) PMID:18535746
- wt1a: (Adult, RT-PCR) PMID:16292775
- wt1b: (Adult, RT-PCR) PMID:16292775
- zbtb16a: (Adult, RT-PCR) PMID:26719025
- zbtb16b: (Adult, RT-PCR) PMID:26719025
- zgc:100846: (Adult, RT-PCR) PMID:23720273
- zgc:55558: (Adult, RT-PCR) PMID:18682746
- znf365 (zinc finger protein 365): (Adult, RT-PCR) PMID:29042450
- znf687a (zinc finger protein 687a): (Adult, RT-PCR) PMID:26849110
- znf687b: (Adult, RT-PCR) PMID:26849110
- zranb2: (Adult, RT-PCR) PMID:26740623
